2-Methoxyestradiol
Homo sapiens, DSigDB

Evidence: ChEMBL activity

Targets (3):
- EHMT2 (euchromatic histone lysine methyltransferase 2): Potency 39810.7 nM
- GMNN (geminin DNA replication inhibitor): Potency 4610.9 nM; Potency 6725.2 nM; Potency 4761.1 nM
- NFE2L2 (NFE2 like bZIP transcription factor 2): Potency 9200.0 nM
